microtubule plus-end
Homo sapiens, miEAA, miRPathDB GO Cellular component mature

microRNAs (3):
- hsa-miR-16-5p
- hsa-miR-1303
- hsa-miR-637
